Organism: Homo sapiens
Source: Enrichr library Jensen COMPARTMENTS
Set type: proteins located in a subcellular compartment
Resource: http://compartments.jensenlab.org/

Genes (41):
RTN4RL1 HYAL2 THY1 GPIHBP1 CD59 GGT2P GGT5 GPC3 ULBP1 CD160 RHBG CPO PRSS8 NTNG1 NRN1L GGT1 FOLR2 CA4 RGMB ULBP2 PKHD1 TREH GP1BA CD14 RTN4RL2
GAS1 MDGA1 FOLR1 MELTF GGTLC1 GGT6 ULBP3 GGT7 PRSS42P GGTLC3 LYPD3 EFNA1 GGTLC2 EFNA5 PRSS22 NTNG2

Gene set: Anchored component of plasma membrane
